Cell type: Mesenchymal stem cell, Peripheral blood
Species: Homo sapiens
Database: CellMarker 2.0
Cell Ontology: CL:0000134
Papers: Identification of mesenchymal stem cells and osteogenic factors in bone marrow aspirate and peripheral blood for spinal fusion by flow cytometry and proteomic analysis. Journal of orthopaedic surgery and research 2014 (PMID 24886437)
Tissue: Peripheral blood
Condition: normal

Marker genes (3):
- ENG (endoglin): experiment (PMID 24886437)
- ITGB1 (integrin subunit beta 1): reported as CD29; experiment (PMID 24886437)
- CD34 (CD34 molecule): experiment (PMID 24886437)
